Organism: Homo sapiens
Source: Enrichr library Rummagene signatures
Set type: gene sets mined from supplementary tables of open-access papers
Resource: https://rummagene.com/

Labelled up (391):
AARS1, ABCA2, ABCA7, ABI3, ACADVL, ACAP1, ACAP3, ACSL5, ADA, ADAM8, ADAP1, ADAR, ADGRG1, AFF1, ANAPC7, ANKZF1, ANO9, AOAH, AP1G2, APOBEC3B, APOBEC3D, APOBEC3F, APOBEC3G, APOBEC3H, APOL1,
APOL2, ARGLU1, ARHGEF3, ARRDC3, ARSA, ATG16L2, ATM, ATP13A1, BATF, BBS2, BCL2L1, BST2, CAPN10, CAPN2, CARMIL2, CARS1, CARS2, CASP1, CASP8, CCDC159, CCDC88B, CCNL2, CD300A, CD38, CD68,
CD84, CDC16, CDC25B, CDK10, CDK5RAP3, CDKN1C, CENPK, CENPT, CHKB, CHMP5, CHST12, CLASRP, CLIC3, CLSTN3, CMPK2, CMTR1, CNDP2, CNTRL, COQ9, CPNE1, CREBZF, CTC1, CTSC, CX3CR1, CYBC1,
CYP4V2, DDX17, DDX60, DEFA5, DENND2D, DENND4B, DGKA, DGLUCY, DIP2A, DMTF1, DPH7, DPP3, DTX3L, ECHDC2, EIF2AK2, ELANE, EML2, EML3, ENTPD4, ENTR1, EPSTI1, EXOSC10, EZH1, FAM111A, FAM13A,
FAM193B, FBXL8, FBXO44, FBXO6, FCER1G, FCGR3A, FCGR3B, FCHSD1, FCRL3, FCRL5, FCRL6, FGR, FHIP2B, FLII, FLYWCH1, GALT, GART, GBA2, GBP1, GBP2, GBP3, GBP5, GNPTAB, GSDMD, GSTM2,
GTPBP2, GZMA, GZMB, GZMH, H1-0, HBA1, HBA2, HDAC10, HELZ2, HERC4, HERC6, HEXD, HGS, HLA-DRB1, HLA-DRB3, HLA-DRB4, HLA-DRB5, HNRNPH1, HSH2D, IARS1, IFI27, IFI27L1, IFI27L2, IFI30, IFI35,
IFI44, IFI44L, IFIH1, IFIT1, IFIT1B, IFIT3, IFITM1, IFITM2, IFITM3, IKBKB, IKZF3, IL11RA, ILK, INF2, INPPL1, IPO4, IRF3, IRF7, IRF9, ISG15, ITGAL, ITGAM, ITGB7, IVD, JAK3,
KIAA0319L, KLF6, KLRC4-KLRK1, KLRD1, KLRK1, LAG3, LAMP3, LAP3, LGALS3BP, LGALS9, LGALS9B, LGALS9C, LLGL2, LMF2, LPCAT1, LTBP3, LUC7L, LUC7L3, LY6E, LZTR1, MAN2A2, MAN2C1, MAPK8IP3, MAPKAPK3, MARK2,
MAT2A, MBD6, ME2, METTL17, METTL3, MIIP, MINK1, MITD1, MNDA, MOV10, MPHOSPH9, MRPS25, MS4A7, MSL3, MT1X, MT2A, MTG1, MUS81, MX1, MX2, MYB, MYO15B, MYO1F, NAA16, NADK,
NADSYN1, NBEAL2, NDUFV1, NFKBIZ, NIT2, NKG7, NLRC5, NLRP1, NPDC1, NPRL2, NSMCE4A, NT5C, NT5C3A, NUDT22, NUP42, OAS1, OAS2, OAS3, OASL, ODF2L, OGT, ORMDL1, OSGEP, P4HTM, PAN2,
PARP12, PARP4, PARP9, PARVG, PATL2, PCED1A, PCED1B, PCYT1A, PGGHG, PHF11, PHYKPL, PILRB, PIM1, PLCB2, PLCG1, PLEK, PLSCR1, PML, PNISR, PNN, POLRMT, PPP1R12C, PPP6R2, PPWD1, PRF1,
PRR5L, PRSS23, PSMA5, PSME2, PSME3IP1, PTCD3, PTGER2, PTGES2, PTMS, PTPRF, PYHIN1, QTRT1, RBM6, REC8, RGS3, RHOT2, RIGI, RNF213, RNF31, RPS6KA1, RRM2, RSAD2, RSRP1, RUSF1, SAMD3,
SAMD9L, SAMHD1, SEPTIN2, SERPINA1, SERPINB6, SFI1, SGSM2, SGSM3, SH3BP2, SHFL, SIN3B, SKIC3, SLAMF6, SLAMF7, SLC12A9, SLC25A45, SMG1, SNRNP70, SP100, SP110, SP140, SP140L, SPATS2L, SPG11, SPG7,
SPON2, SPPL2B, SRSF11, STAT1, STAT2, STK25, STRADB, STX16, SYTL1, SYTL3, TARBP1, TBC1D10C, TBX21, TCIRG1, TELO2, TIA1, TIGIT, TMEM126B, TMEM175, TMEM259, TMEM63A, TMX3, TNFRSF25, TNFSF10, TNK2,
TPR, TPST2, TRADD, TRAF3IP3, TRANK1, TRAP1, TRAPPC14, TREX1, TRIM14, TRIM25, TRIM69, TRMT2A, TSPAN32, TTC38, TUBGCP6, TXK, TYK2, TYMP, UBA3, UBA7, UBE2L6, UGCG, ULK3, UNC93B1, USF1,
USP18, USP41P, VASP, VPS16, VPS29, WARS1, WDR77, XAF1, YARS1, YJU2B, ZAP70, ZBP1, ZDHHC8, ZMIZ2, ZNF76, ZRANB2

Set: PMC4636226-pone.0141171.s004.xls-Genes UP mRNA-Unnamed 7
Study: PMC4636226
